uncharacterized-4 iModulon
Escherichia coli K-12 MG1655, iModulonDB, dataset precise278

Function: Unknown Function
Category: Uncharacterized
Method: independent component analysis of an RNA expression compendium
Expression variance explained: 0.09%

Member genes:
- ybcJ (b0528): putative RNA-binding protein YbcJ [Function unknown]
- acrZ (b0762): multidrug efflux pump accessory protein AcrZ [Intracellular trafficking, secretion, and vesicular transport]
- cheW (b1887): chemotaxis protein CheW [Cell motility]
- gatC_2 (b2092_2) [Carbohydrate transport and metabolism]
- yeiS (b2145): DUF2542 domain-containing protein YeiS [Function unknown]
- yfcZ (b2343): DUF406 domain-containing protein YfcZ [Function unknown]
- ubiK (b3042): ubiquinone biosynthesis accessory factor UbiK [Function unknown]
- rpsU (b3065): 30S ribosomal subunit protein S21 [Translation, ribosomal structure and biogenesis]
- yqjK (b3100): conserved protein YqjK [Function unknown]
- hokB (b4428): toxin HokB [Function unknown]
